# Abnormal circulating creatine kinase activity

Organism: Homo sapiens
Source: Human Phenotype Ontology gene annotations
Further genes annotated only to more specific terms: 301

Any deviation from the normal activity of creatine kinase in the blood circulation.

Genes with this phenotype in their diseases (30):
- ABHD5 (abhydrolase domain containing 5, lysophosphatidic acid acyltransferase): Neutral lipid storage disease with ichthyosis (ORPHA:98907, frequent)
- B3GALNT2 (beta-1,3-N-acetylgalactosaminyltransferase 2): Walker-Warburg syndrome (ORPHA:899, very frequent)
- B4GAT1 (beta-1,4-glucuronyltransferase 1): Walker-Warburg syndrome (ORPHA:899, very frequent)
- CAV3 (caveolin 3): Distal myopathy, Tateyama type (ORPHA:488650, frequent)
- COL4A1 (collagen type IV alpha 1 chain): Walker-Warburg syndrome (ORPHA:899, very frequent)
- CRPPA (CDP-L-ribitol pyrophosphorylase A): Walker-Warburg syndrome (ORPHA:899, very frequent)
- CRYAB (crystallin alpha B): Alpha-B crystallin-related late-onset myopathy (ORPHA:399058, frequent)
- DAG1 (dystroglycan 1): Walker-Warburg syndrome (ORPHA:899, very frequent)
- DYSF (dysferlin): Distal myopathy with anterior tibial onset (ORPHA:178400, very frequent)
- FKRP (fukutin related protein): Walker-Warburg syndrome (ORPHA:899, very frequent)
- FKTN (fukutin): Walker-Warburg syndrome (ORPHA:899, very frequent)
- GYG1 (glycogenin 1): Glycogen storage disease with severe cardiomyopathy due to glycogenin deficiency (ORPHA:263297)
- KLHL9 (kelch like family member 9): KLHL9-related early-onset distal myopathy (ORPHA:399081, frequent)
- KY (kyphoscoliosis peptidase): Kyphoscoliosis-lateral tongue atrophy-hereditary spastic paraplegia syndrome (ORPHA:496689)
- LARGE1 (LARGE xylosyl- and glucuronyltransferase 1): Walker-Warburg syndrome (ORPHA:899, very frequent)
- MEGF10 (multiple EGF like domains 10): congenital myopathy 10B (OMIM:620249, 1/1)
- NOTCH3 (notch receptor 3): autosomal recessive cerebral arteriopathy with subcortical infarcts and leukoencephalopathy 1 (OMIM:621295, 4/4)
- PLA2G6 (phospholipase A2 group VI): PLA2G6-related neurodegeneration, adult-onset (ORPHA:199351, frequent)
- PNPLA2 (patatin like domain 2, triacylglycerol lipase): Neutral lipid storage disease with myopathy (ORPHA:98908, frequent)
- POMGNT1 (protein O-linked mannose N-acetylglucosaminyltransferase 1 (beta 1,2-)): Walker-Warburg syndrome (ORPHA:899, very frequent)
- POMGNT2 (protein O-linked mannose N-acetylglucosaminyltransferase 2 (beta 1,4-)): Walker-Warburg syndrome (ORPHA:899, very frequent)
- POMK (protein O-mannose kinase): Walker-Warburg syndrome (ORPHA:899, very frequent)
- POMT1 (protein O-mannosyltransferase 1): Walker-Warburg syndrome (ORPHA:899, very frequent)
- POMT2 (protein O-mannosyltransferase 2): Walker-Warburg syndrome (ORPHA:899, very frequent)
- RXYLT1 (ribitol xylosyltransferase 1): Walker-Warburg syndrome (ORPHA:899, very frequent)
- RYR1 (ryanodine receptor 1): Central core disease (ORPHA:597, occasional)
- SCO2 (synthesis of cytochrome C oxidase 2): cardioencephalomyopathy, fatal infantile, due to cytochrome c oxidase deficiency 1 (OMIM:604377, 1/3); Autosomal recessive axonal Charcot-Marie-Tooth disease due to copper metabolism defect (ORPHA:521411)
- SIL1 (SIL1 nucleotide exchange factor): Marinesco-Sjögren syndrome (ORPHA:559, very frequent)
- SYNE1 (spectrin repeat containing nuclear envelope protein 1): Autosomal recessive myogenic arthrogryposis multiplex congenita (ORPHA:319332)
- TRAPPC11 (trafficking protein particle complex subunit 11): TRAPPC11-related limb-girdle muscular dystrophy R18 (ORPHA:369840, frequent)

Genes in whose patients this phenotype was looked for and not seen (24):
- SUPT7L (SPT7 like, STAGA complex subunit gamma): FISCHER-ZIRNSAK PROGEROID SYNDROME (OMIM:621130, 0/1)
- HACD1 (3-hydroxyacyl-CoA dehydratase 1): congenital myopathy 11 (OMIM:619967, 0/8)
- FDXR (ferredoxin reductase): multiple mitochondrial dysfunctions syndrome 9B (OMIM:620887, 0/1)
- GBE1 (1,4-alpha-glucan branching enzyme 1): glycogen storage disease due to glycogen branching enzyme deficiency (OMIM:232500, 0/2)
- SPEG (striated muscle enriched protein kinase): myopathy, centronuclear, 5 (OMIM:615959, 0/3)
- HMGCR : muscular dystrophy, limb-girdle, autosomal recessive 28 (OMIM:620375, 0/1)
- MYL1 (myosin light chain 1): congenital myopathy with reduced type 2 muscle fibers (OMIM:618414, 0/2)
- LYRM7 (LYR motif containing 7): mitochondrial complex III deficiency nuclear type 8 (OMIM:615838, 0/4)
- COL4A2 (collagen type IV alpha 2 chain): autosomal recessive brain small vessel disease 2B (OMIM:621414, 0/1)
- RFC4 : Morimoto-Ryu-Malicdan neuromuscular syndrome (OMIM:621010, 0/1)
- SCN4A : paramyotonia congenita of Von Eulenburg (OMIM:168300, 0/1)
- CCDC78 (coiled-coil domain containing 78): congenital myopathy with internal nuclei and atypical cores (OMIM:614807, 0/4)
- RNF31 (ring finger protein 31): immunodeficiency 115 with autoinflammation (OMIM:620632, 0/2)
- RYR1 : congenital multicore myopathy with external ophthalmoplegia (OMIM:255320, 0/1)
- SPTBN4 (spectrin beta, non-erythrocytic 4): neurodevelopmental disorder with hypotonia, neuropathy, and deafness (OMIM:617519, 0/1)
- SYNE1 : arthrogryposis multiplex congenita 3, myogenic type (OMIM:618484, 0/2)
- CNTN1 (contactin 1): Compton-North congenital myopathy (OMIM:612540, 0/7)
- BAG3 : Charcot-Marie-Tooth disease axonal type 2JJ (OMIM:621095, 0/1)
- LDB3 : cardiomyopathy, dilated, 2l (OMIM:621237, 0/1)
- SLC12A6 (solute carrier family 12 member 6): Charcot-Marie-Tooth disease, axonal, IIa 2II (OMIM:620068, 0/1)
- GTPBP2 (GTP binding protein 2): Jaberi-Elahi syndrome (OMIM:617988, 0/3)
- MYPN : MYPN-related myopathy (OMIM:617336, 0/4)
- RTN2 : hereditary spastic paraplegia 12 (OMIM:604805, 0/1)
- EMD : dilated cardiomyopathy 3C (OMIM:301163, 0/5)

Identifier: HP:0040081
Synonyms: Abnormal circulating CK concentration; Abnormal circulating CPK concentration; Abnormal circulation phospho-CK concentration; Abnormal creatine kinase level; Abnormal levels of creatine kinase in blood
Parent terms: is a Abnormal circulating enzyme concentration
Child terms with annotated genes: Elevated circulating creatine kinase activity (324); Elevated circulating CK-MB concentration (6); Elevated circulating creatine kinase MM isoform concentration (1)
